Organism: Homo sapiens
Source: miEAA, miRTarBase mature

microRNAs (5):
hsa-miR-150-5p, hsa-miR-186-3p, hsa-miR-510-3p, hsa-miR-6778-3p, hsa-miR-7109-3p

microRNA set: FAM185A
